Naive B cell:Peripheral Blood
Homo sapiens, Enrichr library CellMarker Augmented 2021

Set type: marker genes of a cell type
Resource: http://biocc.hrbmu.edu.cn/CellMarker/

Genes (100):
CD79B, NCR3, NKG7, IKZF1, CD19, CD53, DOK2, PTPRCAP, PSTPIP1, RHOH, STAP1, PLEK, NLRC3, FCMR, JAML, FCER2, EVI2B, BTLA, RCSD1, LY9, CD79A, CCR7, CD3E, IL12RB1, SNX20,
S1PR4, FCRL3, TCL1A, PTPRC, NCKAP1L, VNN2, PRF1, IGHD, CD244, CD48, CD38, TIPE2, CORO1A, HCLS1, GMFG, ARHGAP30, TMC8, TRAC, P2RY10, IL16, GRAP, C16orf54, ARHGAP25, IL10RA, RASAL3,
CYTH4, SLAMF6, MYO1G, SLAMF1, CLECL1, SASH3, ACAP1, SP140, LTB, LAPTM5, NCF1B, MAP4K1, IL2RG, LSP1, CYTIP, CLEC17A, IGHM, JAK3, BLK, WAS, CD27, PARVG, GPR65, NCF4, CXCR3,
SIT1, CEACAM21, NCF1, HVCN1, GPR174, MS4A1, P2RY8, TBC1D10C, CD52, TRAF3IP3, LY86, PTPN7, ITGAL, CD300A, LILRB1, ARHGAP9, FGR, SELL, CD37, PATL2, BIN2, TBX21, NCF1C, TAGAP, ITGB7
